Organism: Homo sapiens
Source: DSigDB
Evidence: PubChem bioassay activity

Targets (6):
- ESR1 (estrogen receptor 1): ER Potency (uM) 0.00685199 uM; Potency 0.0086 uM; ER Potency (uM) 0.0219584 uM; Ratio Potency (uM) 0.0254889 uM
- NR1H4 (nuclear receptor subfamily 1 group H member 4)
- AR (androgen receptor): Ratio Potency (uM) 7.18374 uM
- NR3C1 (nuclear receptor subfamily 3 group C member 1): Potency 1.2294 uM
- NFE2L2 (NFE2 like bZIP transcription factor 2): Ratio Potency (uM) 17.2114 uM
- CYP19A1 (cytochrome P450 family 19 subfamily A member 1): Potency 0.0153 uM; Potency 0.0596 uM

Compound: Fulvestrant
